# Kidney-L2-M2 Macrophage

Organism: Homo sapiens
Source: Enrichr library Azimuth 2023
Set type: marker genes of a cell type
Resource: https://azimuth.hubmapconsortium.org/

Genes (9):
F13A1, TLR2, MRC1, CD163, STAB1, SLCO2B1, CD163L1, SLC1A3, COLEC12
